Organism: Homo sapiens
Source: MSigDB 2026.2.Hs, GO molecular function

Members (6):
BRIP1, DDX11, DHX36, DHX9, HLTF, PIF1

Set: GOMF_G_QUADRUPLEX_UNWINDING_ACTIVITY
G-quadruplex unwinding activity
Exact source: GO:0160225
